Organism: Mus musculus
Source: Gene Ontology annotations
Aspect: biological process
Evidence codes: IDA direct assay

Genes annotated directly (2):
- Wnt3a (WNT family member 3A): acts upstream of or within, IDA PMID:18716223
- Wnt3 (WNT family member 3): acts upstream of or within, IDA PMID:18716223

GO term: positive regulation of collateral sprouting in absence of injury
Any process that activates or increases the frequency, rate or extent of collateral sprouting in the absence of injury.
Identifier: GO:0048697
Synonyms: up regulation of collateral sprouting in the absence of injury; up-regulation of collateral sprouting in the absence of injury; upregulation of collateral sprouting in the absence of injury
Parent terms: is a positive regulation of collateral sprouting; is a regulation of collateral sprouting in absence of injury
Regulates: positively regulates collateral sprouting in absence of injury
